medium-chain fatty acid catabolic process
Macaca mulatta, Gene Ontology annotations

The chemical reactions and pathways resulting in the breakdown of a medium-chain fatty acid. A medium-chain fatty acid has an aliphatic tail containing 6 to 12 carbons.

Identifier: GO:0051793
Synonyms: medium chain fatty acid catabolic process; medium chain fatty acid catabolism; medium-chain fatty acid breakdown; medium-chain fatty acid catabolism; medium-chain fatty acid degradation
Parent terms: is a fatty acid catabolic process; is a medium-chain fatty acid metabolic process
Aspect: biological process
Evidence codes: IBA biological aspect of ancestor; IEA electronic annotation

Genes annotated directly (4):
- ABHD3 (abhydrolase domain containing 3, phospholipase): involved in, IBA
- ABHD1 (abhydrolase domain containing 1): involved in, IBA
- ACADM (acyl-CoA dehydrogenase medium chain): involved in, IBA; IEA
- ABHD2 (abhydrolase domain containing 2, acylglycerol lipase): involved in, IBA
